HOXD10
Homo sapiens, Harmonizome dataset Pathway Commons Protein-Protein Interactions

homeobox D10. This gene is a member of the Abd-B homeobox family and encodes a protein with a homeobox DNA-binding domain. It is included in a cluster of homeobox D genes located on chromosome 2. The encoded nuclear protein functions as a sequence-specific transcription factor that is expressed in the developing limb buds and is involved in differentiation and limb development. Mutations in this gene have been associated with Wilm's tumor and congenital vertical talus (also known as "rocker-bottom foot" deformity or congenital convex pes valgus) and/or a foot deformity resembling that seen in Charcot-Marie-Tooth disease. [provided by RefSeq, Jul 2008] (NCBI Entrez Gene Database, 3236)

Link: http://www.ncbi.nlm.nih.gov/gene/3236
Set type: interacting protein
Association: protein-protein associations from low-throughput or high-throughput protein-protein interaction data
Measurement: association by data aggregation

Genes (6):
CREBBP, EP300, GMNN, HMGB1, MEIS1, PBX1
